GO term: positive regulation of saliva secretion
Species: Gallus gallus
Database: Gene Ontology annotations
Description: Any process that activates or increases the frequency, rate or extent of the regulated release of saliva.
Identifier: GO:0046878
Synonyms: up regulation of saliva secretion; up-regulation of saliva secretion; upregulation of saliva secretion
Parent terms: is a regulation of saliva secretion; is a positive regulation of secretion; is a positive regulation of digestive system process
Regulates: positively regulates saliva secretion
Aspect: biological process
Evidence codes: IEA electronic annotation

Genes annotated directly (1):
- AQP1 (aquaporin 1): involved in, IEA
